Organism: Macaca mulatta
Source: Gene Ontology annotations
Aspect: biological process
Evidence codes: IEA electronic annotation

Genes annotated directly (3):
- SIK1 (salt inducible kinase 1): involved in, IEA
- SIRT1 (sirtuin 1): involved in, IEA
- TMX1 (thioredoxin related transmembrane protein 1): involved in, IEA

GO term: negative regulation of triglyceride biosynthetic process
Any process that decreases the rate, frequency, or extent of triglyceride biosynthesis. Triglyceride biosynthesis is the collection of chemical reactions and pathways resulting in the formation of triglyceride, any triester of glycerol.
Identifier: GO:0010868
Synonyms: negative regulation of triacylglycerol biosynthetic process
Parent terms: is a regulation of triglyceride biosynthetic process; is a negative regulation of lipid biosynthetic process; is a negative regulation of triglyceride metabolic process
Regulates: negatively regulates triglyceride biosynthetic process
